SRSF9 (serine and arginine rich splicing factor 9)
Homo sapiens, TFLink, small- and large-scale evidence

Targets (21):
AKR1E2, UNC80, PACRGL, CNTNAP1, LRRK2, MAGEF1, CACNA1A, ADAM18, RFX3, PLA1A, ZNF680, NOX5, CCR10, TRAV38-2DV8, KMO, ANO5, MTIF2, USP34, YAF2, BPTF, LIMS2
